Organism: Mus musculus
Source: Gene Ontology annotations
Aspect: cellular component
Further genes annotated only to more specific terms: 6854
Evidence codes: IBA biological aspect of ancestor; IDA direct assay; IEA electronic annotation; ISO sequence orthology; ISS sequence or structural similarity

Genes annotated directly (75):
- Pank1 (pantothenate kinase 1): located in, IDA PMID:22072979
- Epha5 (Eph receptor A5): located in, IDA PMID:23242526
- Lce1d (late cornified envelope 1D): located in, IDA (part of keratinocyte; part of epidermis granular layer) PMID:11698679
- Chrna2 (cholinergic receptor nicotinic alpha 2 subunit): located in, IDA PMID:21884692
- Cd34 (CD34 antigen): located in, IDA PMID:21464233
- Ptprc (protein tyrosine phosphatase receptor type C): located in, IDA PMID:22072979
- Efna5 (ephrin A5): located in, IDA PMID:23242526
- Cdc42: located in, IDA (part of trophoblast cell) PMID:19796622
- Rac3 (Rac family small GTPase 3): located in, ISS; IEA; ISO
- Pgcka1 (PDCD10 and GCKIII kinases associated 1): located in, ISS; IEA; ISO
- Nme2 (NME/NM23 nucleoside diphosphate kinase 2): located in, ISS; ISO
- Thsd1 (thrombospondin, type I, domain 1): is active in, IBA | located in, IDA PMID:16455951
- Tacr1 (tachykinin receptor 1): located in, IDA (part of neuron) PMID:12383972
- Krt19 (keratin 19): located in, IEA; ISO PMID:19185580
- Krt14 (keratin 14): located in, IDA (part of epidermis) PMID:11698679; IDA (part of skin) PMID:16682203; IDA PMID:18692037; IDA PMID:21464233; 1 more
- Agap3 (ArfGAP with GTPase domain, ankyrin repeat and PH domain 3): located in, IDA PMID:16461359
- Sprr1a (small proline-rich protein 1A): located in, IDA (part of keratinocyte; part of epidermis granular layer) PMID:11698679
- Vangl2: located in, IDA (part of auditory hair cell) PMID:20215345
- Pecam1: located in, IDA PMID:21464233
- Tspan18 (tetraspanin 18): located in, IEA; ISO PMID:30573509
- Notch1 (notch 1): located in, IDA PMID:23284756
- Cdh5 (cadherin 5): located in, IDA PMID:16455951
- Adipoq (adiponectin, C1Q and collagen domain containing): located in, ISS
- Svil (supervillin): located in, IDA PMID:12711699
- Slc1a3 (solute carrier family 1 (glial high affinity glutamate transporter), member 3): located in, IDA PMID:20531390
- Tomm20 (translocase of outer mitochondrial membrane 20): is active in, IDA PMID:17185018
- Snorc (secondary ossification center associated regulator of chondrocyte maturation): is active in, IBA | located in, IDA PMID:21624478; IDA PMID:28323137
- Gap43 (growth associated protein 43): located in, IDA PMID:21752992
- Coro1b (coronin, actin binding protein 1B): located in, ISO; IEA
- Cib1 (calcium and integrin binding 1): located in, ISS; ISO
- Orai1 (ORAI calcium release-activated calcium modulator 1): located in, IEA; ISO PMID:30573509
- Myo1b (myosin IB): located in, ISS; ISO
- Adgre1 (adhesion G protein-coupled receptor E1): located in, IDA PMID:21464233
- Slc24a3 (solute carrier family 24 (sodium/potassium/calcium exchanger), member 3): located in, IDA (part of epithelial cell of uterus) PMID:19464262; IDA (part of distal convoluted tubule; part of female organism; adjacent to basolateral cytoplasm) PMID:19474185; ISO; IEA
- Slc12a5 (solute carrier family 12, member 5): located in, IDA (part of brain gray matter; part of astrocyte; part of neuronal cell body) PMID:25716834; IEA; ISO
- Krt8 (keratin 8): located in, IDA PMID:19487454
- Cd2ap (CD2-associated protein): is active in, IDA PMID:16501493
- Mbp (myelin basic protein): located in, IDA (part of oligodendrocyte) PMID:16723544
- Tubb3 (tubulin, beta 3 class III): located in, IDA PMID:24378336
- Fut4 (fucosyltransferase 4): located in, IDA PMID:16099728
- Slc2a13 (solute carrier family 2 (facilitated glucose transporter), member 13): located in, ISO; IEA
- Itgb1bp1 (integrin beta 1 binding protein 1): is active in, IBA | located in, ISS; IEA; ISO
- Cib2 (calcium and integrin binding family member 2): is active in, IBA
- Prkce (protein kinase C, epsilon): located in, IDA PMID:17611075
- Slc12a2 (solute carrier family 12, member 2): located in, IDA (part of brain gray matter; part of astrocyte; part of neuronal cell body) PMID:25716834; ISO
- Krt17 (keratin 17): located in, IDA (part of skin) PMID:16682203
- Ntn1 (netrin 1): located in, ISO PMID:16455951
- Bcas3: located in, IDA PMID:16099728
- Plec (plectin): is active in, IDA PMID:9389647
- Krt18 (keratin 18): located in, IDA PMID:23284756
- Skint1 (selection and upkeep of intraepithelial T cells 1): located in, IDA (part of epidermal cell) PMID:21300860
- Nid1 (nidogen 1): located in, IDA PMID:19295126
- Actg2 (actin, gamma 2, smooth muscle, enteric): located in, IDA PMID:12040017
- Synpo (synaptopodin): located in, IDA (part of podocyte) PMID:25071083
- Dlg4 (discs large MAGUK scaffold protein 4): located in, IDA PMID:16828986
- Rhpn1 (rhophilin, Rho GTPase binding protein 1): located in, IDA (part of podocyte) PMID:25071083
- Cldn12 (claudin 12): located in, IDA PMID:19416898
- Lyve1 (lymphatic vessel endothelial hyaluronan receptor 1): located in, IDA PMID:16455951
- Clu (clusterin): colocalizes with, IEA; ISO
- Icam2 (intercellular adhesion molecule 2): located in, IDA PMID:16099728
- Bax (BCL2-associated X protein): colocalizes with, IEA; ISO
- Fabp7 (fatty acid binding protein 7, brain): located in, IDA PMID:25433207
- Nox4 (NADPH oxidase 4): located in, IDA PMID:18431508; IEA
- Trgv5: located in, IDA PMID:24069263
- Nphs1 (nephrosis 1, nephrin): is active in, IDA PMID:16501493
- Inhbb (inhibin beta-B): located in, IDA PMID:8133077
- Nphs2 (nephrosis 2, podocin): is active in, IDA PMID:16501493
- Cdh1 (cadherin 1): located in, IDA PMID:19289495; IDA PMID:26116661
- Ctnnb1 (catenin beta 1): located in, ISS; IEA; ISO
- Kdr (kinase insert domain protein receptor): located in, IDA PMID:16099728
- Vcam1: located in, IDA PMID:21464233
- Pde4b (phosphodiesterase 4B, cAMP specific): located in, IDA PMID:18923023
- Slitrk6 (SLIT and NTRK-like family, member 6): located in, IDA (part of epithelial cell; part of inner ear) PMID:19936227
- Smpd2 (sphingomyelin phosphodiesterase 2, neutral): is active in, IBA
- Fyn (Fyn proto-oncogene, Src family tyrosine kinase): located in, IDA PMID:17623777

Genes annotated directly: located in, IEA; ISO (16):
- Rhoa (ras homolog family member A)
- Arhgef5 (Rho guanine nucleotide exchange factor 5)
- Eppk1 (epiplakin 1)
- Nkd2 (naked cuticle 2)
- Msn (moesin)
- Rdx (radixin)
- Stk26 (serine/threonine kinase 26)
- Cd36 (CD36 molecule)
- Odam (odontogenic, ameloblast asssociated)
- Fblim1 (filamin binding LIM protein 1)
- Ezr (ezrin)
- Itga3 (integrin alpha 3)
- Phb2 (prohibitin 2)
- Fermt1 (fermitin family member 1)
- Axin1 (axin 1)
- Nherf1 (NHERF family PDZ scaffold protein 1)

Genes annotated directly: located in, IEA (32):
- Ank1 (ankyrin 1, erythroid)
- Cttn (cortactin)
- Dbn1 (drebrin 1)
- Dbnl (drebrin-like)
- Dlg2 (discs large MAGUK scaffold protein 2)
- Dlg3 (discs large MAGUK scaffold protein 3)
- Epb42 (erythrocyte membrane protein band 4.2)
- Exoc2 (exocyst complex component 2)
- Exoc4 (exocyst complex component 4)
- Exoc8 (exocyst complex component 8)
- Gna14 (guanine nucleotide binding protein, alpha 14)
- Hfe (homeostatic iron regulator)
- Itch (itchy, E3 ubiquitin protein ligase)
- Mark2 (MAP/microtubule affinity regulating kinase 2)
- Mpp1 (membrane protein, palmitoylated)
- Mpp2 (membrane protein, palmitoylated 2 (MAGUK p55 subfamily member 2))
- Mpp3 (membrane protein, palmitoylated 3 (MAGUK p55 subfamily member 3))
- Mpp4 (membrane protein, palmitoylated 4 (MAGUK p55 subfamily member 4))
- Mpp7 (membrane protein, palmitoylated 7 (MAGUK p55 subfamily member 7))
- Mr1 (major histocompatibility complex, class I-related)
- Pals1 (protein associated with LIN7 1, MAGUK family member)
- Pals2 (protein associated with LIN7 2, MAGUK family member)
- Plekhh2 (pleckstrin homology, MyTH4 and FERM domain containing H2)
- Slc24a4 (solute carrier family 24 (sodium/potassium/calcium exchanger), member 4)
- Utrn (utrophin)
- Vmn2r1 (vomeronasal 2, receptor 1)
- Vmn2r2 (vomeronasal 2, receptor 2)
- Vmn2r3 (vomeronasal 2, receptor 3)
- Vmn2r4 (vomeronasal 2, receptor 4)
- Vmn2r5 (vomeronasal 2, receptor 5)
- Vmn2r6 (vomeronasal 2, receptor 6)
- Vmn2r7 (vomeronasal 2, receptor 7)

Genes annotated directly: located in, ISO (7):
- Slc8a1 (solute carrier family 8 (sodium/calcium exchanger), member 1)
- Slc1a1 (solute carrier family 1 (neuronal/epithelial high affinity glutamate transporter, system Xag), member 1)
- Atp1b2 (ATPase, Na+/K+ transporting, beta 2 polypeptide)
- Pdcd10
- Nos1 (nitric oxide synthase 1, neuronal)
- Magi1 (membrane associated guanylate kinase, WW and PDZ domain containing 1)
- Smoc2 (SPARC related modular calcium binding 2)

GO term: cell periphery
The broad region around and including the plasma membrane of a cell, encompassing the cell cortex (inside the cell), the plasma membrane, and any external encapsulating structures.
Identifier: GO:0071944
Parent terms: is a cellular anatomical structure
Child terms with annotated genes: plasma membrane (6838); cell cortex (367)
